MUC22 (mucin 22) (part 2 of 2)
Homo sapiens, TFLink, small- and large-scale evidence

Targets, continued:
MVK, MXD1, MXD4, MXRA8, MYADM, MYBL1, MYBL2, MYC, MYCBP, MYCL, MYDGF, MYEOV, MYH10, MYH7B, MYH9, MYL11, MYL12A, MYL4, MYL5, MYL6B, MYLIP, MYO10, MYO15B, MYO1D, MYO6,
MYO9A, MYO9B, MYORG, MYPOP, MYSM1, MZF1, MZT1, MZT2B, N4BP3, NAA10, NAA15, NAA35, NAA38, NAA40, NAA80, NAB2, NABP1, NABP2, NACC1, NACC2, NADK, NADK2, NADSYN1, NAE1, NAGA,
NAGK, NAIF1, NAMPT, NANOS1, NANS, NAP1L4, NAPA, NAPB, NAPEPLD, NAPG, NAPRT, NARF, NARS1, NARS2, NAT10, NAT9, NAV2, NBEAL1, NBEAL2, NBN, NBPF1, NBPF12, NCAPD2, NCAPG, NCAPG2,
NCAPH2, NCBP1, NCBP2, NCBP2AS2, NCDN, NCEH1, NCK2, NCKAP1L, NCKAP5L, NCKIPSD, NCOA1, NCOA3, NCOA4, NCOA5, NCOA6, NCOA7, NCOR1, NCOR2, NCSTN, NDE1, NDEL1, NDFIP1, NDRG3, NDST2, NDUFA10,
NDUFA11, NDUFA12, NDUFA3, NDUFA6, NDUFA7, NDUFAB1, NDUFAF3, NDUFAF6, NDUFAF8, NDUFB10, NDUFB11, NDUFB2, NDUFB7, NDUFB9, NDUFC1, NDUFS1, NDUFV1, NDUFV2, NDUFV3, NECAB3, NECTIN2, NEDD1, NEIL2, NEK1, NEK2,
NEK7, NELFB, NELFCD, NELFE, NEMP1, NEMP2, NENF, NET1, NEU1, NEURL4, NF1, NF2, NFATC2IP, NFATC3, NFE2, NFE2L1, NFE2L2, NFE2L3, NFIA, NFIB, NFIL3, NFKBIA, NFKBIB, NFU1, NFX1,
NFXL1, NFYA, NFYB, NFYC, NGLY1, NHERF1, NHERF2, NHP2, NHSL3, NIBAN2, NIBAN3, NIPA2, NIPAL3, NIT1, NKAIN4, NKIRAS1, NKIRAS2, NKPD1, NKTR, NLGN2, NLK, NLN, NME2, NME6, NMNAT3,
NMRAL1, NMRK1, NMT1, NMT2, NOA1, NOB1, NOC2L, NOC4L, NOL11, NOL4L, NOL6, NOL7, NOLC1, NOM1, NOMO1, NOP14, NOP16, NOP56, NOPCHAP1, NOS3, NOSIP, NOTCH1, NOVA2, NOXO1, NPAT,
NPC1, NPC2, NPEPPS, NPHP1, NPHP4, NPHS1, NPM1, NPRL3, NPTN, NPTX1, NPW, NQO1, NQO2, NR1D2, NR1H2, NR2C2, NR2F2, NR2F6, NR4A2, NR4A3, NRARP, NRAS, NRBF2, NRBP1, NRBP2,
NRDC, NRDE2, NRGN, NRM, NRN1L, NRSN2, NSD1, NSD2, NSDHL, NSMCE2, NSMF, NSUN4, NSUN5, NT5C3A, NT5C3B, NT5DC1, NT5DC2, NTAN1, NTAQ1, NTHL1, NTPCR, NUB1, NUBP2, NUCB1, NUCB2,
NUCKS1, NUCLEOLIN, NUDC, NUDCD1, NUDT1, NUDT16, NUDT16L1, NUDT18, NUDT19, NUDT2, NUDT21, NUDT3, NUDT4, NUDT4B, NUDT8, NUFIP2, NUMA1, NUP153, NUP214, NUP37, NUP42, NUP43, NUP54, NUP58, NUP62,
NUP88, NUP93, NUP98, NUS1, NUTF2, NXF1, NXT2, OARD1, OAT, OAZ1, OAZ2, OBSCN, OCEL1, OCIAD1, ODAD1, ODAD3, ODC1, ODF2, ODR4, OFD1, OGDH, OGDHL, OGFOD1, OGFOD3, OGG1,
OLA1, OMA1, ONECUT2, OPA1, OPA3, OPLAH, OPN3, OPRL1, ORAI1, ORC1, ORC3, ORC6, ORMDL1, ORMDL2, OS9, OSBP2, OSBPL11, OSBPL2, OSBPL3, OSBPL6, OSBPL7, OSBPL8, OSBPL9, OSCAR, OSGEP,
OSGIN1, OSGIN2, OSR2, OST4, OSTF1, OSTM1, OTUD1, OTUD3, OTUD4, OTUD5, OTUD6B, OTUD7A, OTUD7B, OTULIN, OTX1, OVCA2, OXCT1, OXLD1, OXNAD1, OXSM, OXSR1, P2RX4, P2RX6, P3H1, P4HA1,
P4HB, PA2G4, PAAF1, PAAT, PABPC1, PABPC1L, PABPC4, PABPN1, PACC1, PACRG, PACRGL, PACS2, PACSIN2, PAF1, PAFAH1B1, PAFAH1B2, PAICS, PAIP2, PAK2, PAK4, PALB2, PALS1, PAM16, PAN2, PANK2,
PANK3, PANK4, PAPOLA, PAPOLG, PAPSS1, PAQR4, PARD6A, PARD6B, PARK7, PARL, PARN, PARP1, PARP10, PARP12, PARP16, PARP2, PARP3, PARP6, PARPBP, PARS2, PASK, PATL1, PAX9, PAXBP1, PAXX,
PBX1, PBX3, PBX4, PC, PCBD2, PCBP2, PCBP3, PCCA, PCDH9, PCED1B, PCF11, PCGF1, PCGF3, PCGF5, PCK2, PCLAF, PCM1, PCMT1, PCMTD1, PCNT, PCNX3, PCOLCE, PCSK4, PCSK7, PCSK9,
PCTP, PCYOX1, PCYOX1L, PCYT1A, PDAP1, PDCD10, PDCD11, PDCD4, PDCD5, PDCD6, PDCD6IP, PDCL3, PDE11A, PDE4A, PDE4C, PDE7A, PDE8A, PDF, PDHA1, PDHX, PDIA3, PDIA4, PDIA6, PDIK1L, PDK1,
PDLIM1, PDLIM5, PDLIM7, PDP1, PDP2, PDPK1, PDPR, PDRG1, PDS5A, PDS5B, PDSS2, PDXDC1, PDXK, PDXP, PDZD11, PEAK1, PEDS1, PEDS1-UBE2V1, PELI1, PELI3, PEPD, PER1, PER3, PEX1, PEX10,
PEX11G, PEX14, PEX16, PEX26, PEX3, PFDN2, PFDN5, PFKFB2, PFKFB4, PFKL, PFN4, PGAM1, PGAP2, PGAP4, PGBD2, PGBD3, PGD, PGGHG, PGK1, PGLS, PGM3, PGP, PGRMC1, PGRMC2, PHACTR4,
PHAF1, PHB1, PHC2, PHETA1, PHF1, PHF12, PHF13, PHF14, PHF19, PHF20, PHF20L1, PHF21A, PHF23, PHF3, PHF6, PHF8, PHKB, PHKG2, PHLDB1, PHLPP1, PHLPP2, PHOSPHO2, PHPT1, PHTF1, PHTF2,
PHYHIP, PI4K2A, PI4K2B, PI4KA, PIAS1, PIAS3, PIAS4, PIBF1, PICALM, PIDD1, PIERCE1, PIERCE2, PIEZO1, PIGA, PIGF, PIGM, PIGP, PIGS, PIGT, PIGU, PIGV, PIGX, PIH1D1, PIK3AP1, PIK3C2A,
PIK3CB, PIK3CD, PIK3IP1, PIK3R2, PIK3R3, PIKFYVE, PILRB, PIM1, PIM2, PIM3, PIN1, PINX1, PIP4K2A, PIP4K2C, PIP5K1A, PIP5K1B, PIP5K1C, PIPOX, PIR, PITPNA, PITPNB, PITRM1, PITX1, PITX3, PJA2,
PJVK, PKD1, PKD1L2, PKMYT1, PKN1, PKN2, PKNOX1, PKP4, PLA2G15, PLA2G6, PLAAT3, PLAG1, PLAGL2, PLAUR, PLBD2, PLCB3, PLCD1, PLCG2, PLCL1, PLCXD1, PLD1, PLD2, PLD3, PLD6, PLEC,
PLEKHA1, PLEKHA3, PLEKHA4, PLEKHA8, PLEKHF1, PLEKHF2, PLEKHG4, PLEKHH1, PLEKHH2, PLEKHH3, PLEKHJ1, PLGRKT, PLIN3, PLK3, PLOD3, PLPBP, PLPPR2, PLPPR3, PLRG1, PLSCR2, PLTP, PLXNA4, PLXNB2, PLXND1, PMEL,
PMEPA1, PML, PMM1, PMM2, PMS1, PNKD, PNMT, PNPLA6, PNPLA8, PNRC1, PNRC2, POC5, PODXL, PODXL2, POFUT1, POFUT2, POFUT3, POGK, POLA1, POLA2, POLD1, POLD2, POLD3, POLD4, POLDIP2,
POLE, POLE3, POLG, POLG2, POLH, POLK, POLM, POLN, POLR1D, POLR1E, POLR2B, POLR2D, POLR2E, POLR2H, POLR2I, POLR2J3, POLR3C, POLR3D, POLR3E, POLR3G, POLR3GL, POLR3H, POLR3K, POM121, POM121C,
POMGNT1, POMGNT2, POMT2, PON2, POP1, POP4, POP5, POP7, POR, POT1, POU2F1, POU3F1, PPA1, PPAN, PPARD, PPAT, PPCDC, PPDPF, PPFIA1, PPFIA3, PPFIA4, PPFIBP1, PPHLN1, PPIA, PPIB,
PPIE, PPIL4, PPIL6, PPL, PPM1A, PPM1B, PPM1D, PPM1E, PPM1F, PPM1G, PPM1J, PPM1K, PPM1L, PPM1N, PPME1, PPOX, PPP1CA, PPP1CB, PPP1CC, PPP1R10, PPP1R11, PPP1R12A, PPP1R12B, PPP1R12C, PPP1R13B,
PPP1R14A, PPP1R14B, PPP1R15A, PPP1R15B, PPP1R16A, PPP1R18, PPP1R2, PPP1R21, PPP1R35, PPP1R3D, PPP1R3E, PPP1R3F, PPP1R7, PPP1R8, PPP2CA, PPP2R1A, PPP2R2A, PPP2R3A, PPP2R3B, PPP2R3C, PPP2R5A, PPP2R5B, PPP2R5D, PPP3CC, PPP3R1,
PPP4R1, PPP4R3A, PPP4R3B, PPP4R4, PPP5D1P, PPP6R1, PPP6R2, PPT1, PPWD1, PRADC1, PRAME, PRC1, PRCP, PRDM11, PRDM16, PRDM2, PRDM4, PRDX1, PRDX2, PRDX5, PRDX6, PREB, PRELID2, PRELID3A, PRELID3B,
PRICKLE4, PRIM1, PRIMPOL, PRKAA1, PRKAB1, PRKAB2, PRKACA, PRKAG1, PRKAR2A, PRKAR2B, PRKCA, PRKCB, PRKCI, PRKCQ, PRKCSH, PRKCZ, PRKD2, PRKD3, PRKDC, PRKN, PRKRA, PRKRIP1, PRMT2, PRMT3, PRMT5,
PRMT9, PROCA1, PRORP, PROS1, PROSER3, PRP4K, PRPF3, PRPF38A, PRPF38B, PRPF39, PRPF4, PRPF40A, PRPF40B, PRPF6, PRPF8, PRPS1, PRPSAP1, PRPSAP2, PRR13, PRR14L, PRR3, PRR5, PRRC2A, PRSS16, PRSS27,
PRUNE1, PRXL2B, PSAP, PSAT1, PSD3, PSEN2, PSENEN, PSMA2, PSMA5, PSMA6, PSMB1, PSMB10, PSMB6, PSMB9, PSMC4, PSMD10, PSMD11, PSMD13, PSMD14, PSMD2, PSMD5, PSMD8, PSMD9, PSME1, PSME2,
PSME3, PSME3IP1, PSMF1, PSMG1, PSMG2, PSMG4, PSPH, PSRC1, PSTK, PTAR1, PTBP1, PTBP3, PTCD1, PTDSS1, PTDSS2, PTER, PTGDS, PTGER3, PTGES2, PTGES3, PTK2, PTK2B, PTK7, PTMA, PTOV1,
PTP4A1, PTP4A2, PTP4A3, PTPA, PTPN1, PTPN12, PTPN18, PTPN2, PTPN4, PTPN6, PTPRA, PTPRF, PTPRH, PTPRN2, PTPRS, PTPRU, PTRH1, PTRH2, PTRHD1, PTTG1IP, PUF60, PUM2, PURA, PURB, PURG,
PUS7, PUS7L, PUSL1, PWWP3A, PXMP2, PXMP4, PXN, PXT1, PXYLP1, PYCR1, PYCR2, PYCR3, PYM1, PYROXD1, QDPR, QKI, QPCTL, QRICH1, QSOX1, QTGAL, QTMAN, R3HCC1, R3HDM2, RAB10, RAB11A,
RAB11B, RAB11FIP1, RAB11FIP4, RAB12, RAB14, RAB18, RAB1A, RAB1B, RAB22A, RAB2A, RAB2B, RAB30, RAB31, RAB32, RAB33B, RAB34, RAB36, RAB39A, RAB3A, RAB3B, RAB3D, RAB3GAP2, RAB3IL1, RAB3IP, RAB40B,
RAB40C, RAB4A, RAB4B, RAB5A, RAB5B, RAB5C, RAB5IF, RAB6A, RAB8A, RAB8B, RABAC1, RABEP2, RABEPK, RABGAP1, RABGAP1L, RABGEF1, RABGGTB, RABL2A, RABL2B, RAC1, RAC3, RAD1, RAD18, RAD23A, RAD23B,
RAD50, RAD51AP2, RAD54L, RAD9B, RADIL, RAF1, RALA, RALB, RALBP1, RALGAPB, RALGDS, RALGPS1, RALGPS2, RALY, RAN, RANBP1, RANBP10, RANBP2, RANBP3, RANBP9, RANGAP1, RAP1A, RAP1B, RAP1GAP, RAP1GDS1,
RAP2A, RAP2B, RARA, RARG, RARS1, RARS2, RASGEF1A, RASGRP2, RASIP1, RASSF1, RASSF3, RASSF4, RASSF7, RAVER1, RBAK, RBAK-RBAKDN, RBBP4, RBBP6, RBBP7, RBFA, RBFOX2, RBIS, RBKS, RBM10, RBM11,
RBM12B, RBM14, RBM15, RBM15B, RBM17, RBM18, RBM19, RBM25, RBM27, RBM38, RBM39, RBM4, RBM45, RBM48, RBM4B, RBM7, RBMXL1, RBSN, RBX1, RC3H1, RC3H2, RCAN1, RCAN3, RCC1, RCC1L,
RCCD1, RCE1, RCL1, RCN2, RCN3, RCOR1, RDH13, RDM1, RDX, RECQL4, RECQL5, REEP3, REEP5, REEP6, REL, RELA, RELB, RELL1, RELT, REPIN1, REPS1, REPS2, RER1, RERE, RESF1,
RETREG3, RETSAT, REV1, REV3L, REXO2, RFC1, RFC2, RFC5, RFESD, RFFL, RFLNA, RFWD3, RFX1, RFX2, RFX5, RFX7, RFXANK, RFXAP, RGL1, RGP1, RGS12, RGS14, RGS16, RGS19, RGS2,
RGS9, RGS9BP, RHBDD1, RHBDD2, RHBDF1, RHBDF2, RHCE, RHEB, RHEBL1, RHOB, RHOBTB3, RHOC, RHOF, RHOG, RHOQ, RHOT2, RHPN1, RIBC1, RIC1, RIC8A, RICTOR, RIDA, RILP, RIMKLB, RIMOC1,
RING1, RINT1, RIOK3, RIPK1, RIPOR3, RIT1, RLF, RLIG1, RMC1, RMDN1, RMDN3, RMND1, RMND5B, RNASEH1, RNASEH2A, RNASEH2B, RNASEH2C, RNASET2, RND1, RNF103, RNF11, RNF113A, RNF114, RNF115, RNF121,
RNF126, RNF138, RNF139, RNF14, RNF141, RNF145, RNF149, RNF166, RNF168, RNF181, RNF187, RNF19A, RNF19B, RNF20, RNF207, RNF213, RNF214, RNF216, RNF220, RNF24, RNF31, RNF32, RNF34, RNF38, RNF40,
RNF41, RNF44, RNF7, RNF8, RNFT2, RNGTT, RNH1, RNPS1, RO60, ROCK1, ROCK2, ROGDI, ROM1, ROPN1L, RP2, RP9, RPA1, RPA2, RPA3, RPAIN, RPAP3, RPGRIP1L, RPIA, RPL10A, RPL11,
RPL13, RPL13A, RPL15, RPL18, RPL18A, RPL22, RPL26L1, RPL27A, RPL35, RPL36, RPL36A, RPL36A-HNRNPH2, RPL36AL, RPL39L, RPL5, RPL7L1, RPL8, RPL9, RPLP2, RPN1, RPP21, RPP25L, RPP40, RPRD1A, RPRD2,
RPS10, RPS10-NUDT3, RPS11, RPS12, RPS13, RPS14, RPS16, RPS17, RPS19, RPS19BP1, RPS2, RPS20, RPS21, RPS24, RPS28, RPS3A, RPS5, RPS6KA3, RPS6KA5, RPS6KB1, RPS6KC1, RPUSD1, RPUSD3, RPUSD4, RRAGC,
RRAS, RRBP1, RREB1, RRM1, RRM2, RRM2B, RRN3, RRP1, RRP12, RRP9, RRS1, RSAD1, RSBN1, RSBN1L, RSPH1, RSPH14, RSPH3, RSPRY1, RSRC2, RSRP1, RSU1, RTEL1-TNFRSF6B, RTF1, RTF2, RTKN,
RTL10, RTL8A, RTL8C, RTN2, RTN3, RTN4, RTN4R, RUBCN, RUFY2, RUFY3, RUMY1, RUMY2, RUNDC3A, RUNX1, RUSC1, RUVBL1, RUVBL2, RWDD1, RWDD2A, RWDD3, RXRA, RYBP, RYR1, S100A1, S100A11,
S100A13, S100A2, S100A4, S100PBP, S1PR2, SAAL1, SAC3D1, SACK1A, SACK1D, SACM1L, SACS, SAE1, SAFB, SAFB2, SAMD4A, SAMD4B, SAMD8, SAMHD1, SAMTOR, SANBR, SAP130, SAP18, SAP30, SAP30BP, SAP30L,
SAPCD2, SAR1A, SARAF, SARM1, SARNP, SARS1, SARS2, SART1, SAT1, SAXO2, SAXO5, SAXO6, SAYSD1, SBDS, SBF1, SBK1, SBNO1, SBNO2, SC5D, SCAF1, SCAF11, SCAF4, SCAF8, SCAI, SCAMP1,
SCAMP3, SCAMP4, SCAMP5, SCAND1, SCAND3, SCAP, SCD, SCG3, SCLT1, SCLY, SCN4A, SCN5A, SCN8A, SCN9A, SCNM1, SCO1, SCO2, SCOC, SCRIB, SCRN2, SDCBP, SDCCAG8, SDE2, SDF2L1, SDF4,
SDHA, SDHAF3, SDHAF4, SDHB, SDHC, SDHD, SDK1, SEC13, SEC14L1, SEC14L5, SEC22C, SEC23B, SEC23IP, SEC24C, SEC31A, SEC61A1, SEC61A2, SEC61G, SEC63, SECISBP2, SECISBP2L, SEH1L, SELENOH, SELENOI, SELENOK,
SELENOM, SELENOS, SELENOT, SEMA3C, SEMA4F, SEMA6C, SEMA7A, SENP3, SENP5, SENP8, SEPTIN11, SEPTIN2, SEPTIN4, SEPTIN5, SEPTIN7, SEPTIN9, SERAC1, SERBP1, SERF2, SERGEF, SERHL2, SERINC3, SERINC5, SERP1, SERPINB1,
SERPINB9, SERPINI1, SERTAD1, SERTAD2, SERTAD3, SESN1, SESN2, SESN3, SET, SETD1A, SETD2, SETD3, SETD5, SETD9, SETDB1, SETDB2, SETX, SF3A2, SF3A3, SF3B2, SF3B5, SF3B6, SFN, SFPQ, SFR1,
SFT2D1, SFT2D3, SFTA2, SFXN1, SFXN2, SFXN5, SGK1, SGK3, SGO1, SGO2, SGSM1, SGSM2, SGSM3, SGTA, SGTB, SH2B1, SH2B3, SH2D3A, SH2D3C, SH3BGR, SH3BGRL3, SH3BP2, SH3GL1, SH3GLB2, SHARPIN,
SHB, SHC1, SHC4, SHFL, SHKBP1, SHLD2, SHMT1, SHOC2, SHPK, SHPRH, SHROOM1, SIAH1, SIDT2, SIK2, SIK3, SIKE1, SIL1, SIN3A, SINHCAF, SIPA1, SIPA1L3, SIRAL1, SIRAL2, SIRT1, SIRT2,
SIRT3, SIVA1, SIX5, SKA1, SKA3, SKAP2, SKI, SKIC2, SKIC8, SKIDA1, SKP2, SLAIN2, SLBP, SLC10A3, SLC11A2, SLC12A4, SLC12A5, SLC12A6, SLC12A9, SLC15A4, SLC16A1, SLC16A13, SLC17A5, SLC17A7, SLC19A1,
SLC19A2, SLC1A4, SLC1A5, SLC20A1, SLC22A23, SLC22A31, SLC22A4, SLC24A1, SLC25A1, SLC25A10, SLC25A12, SLC25A13, SLC25A16, SLC25A19, SLC25A20, SLC25A22, SLC25A25, SLC25A29, SLC25A3, SLC25A33, SLC25A35, SLC25A36, SLC25A37, SLC25A39, SLC25A40,
SLC25A42, SLC25A44, SLC25A5, SLC25A51, SLC25A6, SLC26A2, SLC26A6, SLC27A1, SLC27A4, SLC27A5, SLC29A1, SLC29A2, SLC2A1, SLC2A11, SLC2A13, SLC2A4, SLC2A4RG, SLC2A6, SLC2A8, SLC2A9, SLC30A1, SLC30A5, SLC30A6, SLC31A1, SLC31A2,
SLC33A1, SLC35B1, SLC35B2, SLC35B3, SLC35B4, SLC35C1, SLC35E1, SLC35E2B, SLC35E3, SLC35F2, SLC35F5, SLC38A12, SLC38A2, SLC39A1, SLC39A11, SLC39A13, SLC39A14, SLC39A3, SLC39A4, SLC3A2, SLC41A1, SLC43A1, SLC44A2, SLC45A4, SLC48A1,
SLC49A3, SLC4A2, SLC50A1, SLC5A3, SLC5A6, SLC61A1, SLC66A1, SLC66A3, SLC67A1, SLC67A2, SLC68A1, SLC6A6, SLC71A1, SLC71A2, SLC75A1, SLC7A1, SLC7A5, SLC8A2, SLC8B1, SLC9A1, SLC9A5, SLC9B1, SLC9D1, SLF2, SLTM,
SLX4, SMAD2, SMAD3, SMAD5, SMAD6, SMAP1, SMAP2, SMARCA2, SMARCA4, SMARCA5, SMARCC1, SMARCC2, SMARCD2, SMC1A, SMC5, SMCHD1, SMDT1, SMG1, SMG7, SMG9, SMIM1, SMIM10L2A, SMIM10L2B, SMIM12, SMIM13,
SMIM14, SMIM20, SMIM29, SMIM7, SMPD1, SMPD2, SMPD3, SMPD4, SMU1, SMURF1, SMURF2, SMYD3, SMYD4, SMYD5, SNAI1, SNAI3, SNAP23, SNAP29, SNAP47, SNAPC1, SNAPC4, SNCG, SND1, SNF8, SNN,
SNRNP200, SNRNP25, SNRNP40, SNRNP48, SNRNP70, SNRPA1, SNRPB, SNRPC, SNRPD1, SNRPD2, SNRPD3, SNRPE, SNTA1, SNTB2, SNUPN, SNX1, SNX10, SNX12, SNX14, SNX17, SNX18, SNX2, SNX22, SNX24, SNX25,
SNX3, SNX30, SNX8, SNX9, SOAT1, SOCS2, SOCS3, SOCS4, SOCS5, SOCS7, SOD1, SOD2, SON, SORBS1, SORD, SORT1, SOS1, SOX12, SOX7, SP1, SP2, SP3, SP4, SP6, SP8,
SPACA6, SPAG4, SPAG5, SPAG7, SPAG9, SPAST, SPATA1, SPATA20, SPATA24, SPATA2L, SPATA33, SPATC1L, SPC24, SPC25, SPCS2, SPCS3, SPDL1, SPDYC, SPECC1, SPECC1L, SPEN, SPG11, SPG21, SPG7, SPHK1,
SPHK2, SPI1, SPIDR, SPIN2B, SPIN4, SPINDOC, SPIRE1, SPIRE2, SPMIP8, SPNS1, SPO11, SPOCD1, SPOP, SPOPL, SPOUT1, SPPL2A, SPPL2B, SPPL3, SPRED2, SPRING, SPRTN, SPRY2, SPRYD3, SPRYD4, SPRYD7,
SPSB2, SPSB3, SPTAN1, SPTBN4, SPTLC1, SPTLC2, SPTSSA, SPTY2D1, SQLE, SQSTM1, SRCAP, SRD5A3, SREBF1, SREBF2, SREK1, SRF, SRGAP2, SRGAP2C, SRI, SRM, SRP14, SRP68, SRP9, SRPK1, SRPRA,
SRRD, SRRM1, SRRM5, SRRT, SRSF10, SRSF11, SRSF2, SRSF3, SRSF4, SRSF5, SRSF9, SRXN1, SS18, SS18L2, SSB, SSBP3, SSBP4, SSH1, SSNA1, SSR1, SSR3, SSR4, SSU72, SSX2IP, ST20,
ST3GAL2, ST3GAL3, ST3GAL5, ST6GALNAC4, ST6GALNAC6, ST7, ST7L, ST8SIA6, STAG1, STAG2, STAG3, STAP2, STARD10, STARD3, STARD3NL, STARD4, STARD5, STARD6, STARD7, STARD9, STAT1, STAT2, STAT3, STAT5A, STAU1,
STAU2, STC2, STEAP1, STEAP1B, STEAP3, STIL, STIM2, STIP1, STK10, STK11, STK16, STK17A, STK17B, STK24, STK25, STK3, STK32C, STK38, STK38L, STK4, STK40, STKLD1, STMN1, STMP1, STN1,
STOM, STOML1, STON2, STPG1, STRADA, STRADB, STRBP, STRIP2, STRN, STRN3, STT3A, STT3B, STX11, STX12, STX1A, STX5, STX6, STXBP3, STYX, STYXL1, SUB1, SUCO, SUFU, SUGP2, SUMO2,
SUMO3, SUN1, SUN2, SUOX, SUPT20H, SUPT3H, SUPT4H1, SUPT5H, SURF4, SURF6, SUSD3, SUSD6, SUV39H1, SUV39H2, SUZ12, SVBP, SWI5, SWSAP1, SWT1, SYCE2, SYCE3, SYDE2, SYF2, SYMPK, SYN1,
SYNCRIP, SYNGAP1, SYNGR2, SYNGR3, SYNGR4, SYNJ1, SYNJ2, SYNRG, SYP, SYPL1, SYS1, SYS1-DBNDD2, SYT11, SYT5, SYTL1, SZRD1, SZT2, TAB1, TAB2, TACC1, TACC3, TADA1, TADA2B, TAF1, TAF12,
TAF13, TAF1B, TAF1C, TAF3, TAF4, TAF4B, TAF5L, TAF6L, TAF9B, TAFA2, TAL1, TALDO1, TAMM41, TANGO2, TANK, TAOK1, TAOK2, TAOK3, TAP1, TAP2, TARS1, TARS2, TARS3, TASOR2, TATDN1,
TATDN2, TAX1BP3, TBC1D10A, TBC1D10B, TBC1D12, TBC1D13, TBC1D14, TBC1D17, TBC1D2, TBC1D20, TBC1D22B, TBC1D23, TBC1D31, TBC1D5, TBC1D7, TBC1D8, TBCA, TBCB, TBCC, TBCCD1, TBCE, TBK1, TBL1X, TBL1XR1, TBL2,
TBP, TBPL1, TBX18, TCAF1, TCAIM, TCEA1, TCEA2, TCEANC, TCEANC2, TCF12, TCF15, TCF19, TCF25, TCF3, TCF4, TCF7, TCFL5, TCIRG1, TCOF1, TCP1, TCTN1, TCTN3, TDG, TDH, TDP1,
TDP2, TDRD7, TDRKH, TEAD1, TEAD3, TECPR1, TECR, TEDC1, TEDC2, TEF, TEN1, TENT5B, TENT5C, TEPSIN, TERF1, TERF2, TERF2IP, TES, TESK2, TESMIN, TEX10, TEX2, TEX264, TEX30, TEX38,
TEX9, TFAM, TFAP4, TFB1M, TFB2M, TFDP1, TFEB, TFG, TFR2, TFRC, TGDS, TGFB1, TGFBR1, TGIF1, TGIF2, TGM2, TGOLN2, TGS1, THADA, THAP1, THAP12, THAP3, THAP5, THAP7, THAP9,
THEM4, THEM6, THNSL1, THOC1, THOC6, THOP1, THRAP3, THYN1, TIA1, TIAL1, TICAM2, TICRR, TIGAR, TIGD1, TIGD2, TIGD3, TIGD4, TIGD5, TIGD6, TIMCC, TIMM10, TIMM10B, TIMM17A, TIMM22, TIMM44,
TIMM50, TIMM8B, TIMMDC1, TIMP1, TIPARP, TIPE1, TIPIN, TJAP1, TJP3, TK1, TK2, TKFC, TKT, TLCD1, TLE2, TLE6, TLK1, TM2D1, TM2D2, TM7SF2, TM7SF3, TMA7, TMBIM4, TMBIM6, TMC7,
TMCC1, TMCC2, TMCO1, TMCO6, TMED1, TMED2, TMED3, TMED4, TMED5, TMED7, TMEM106B, TMEM106C, TMEM107, TMEM116, TMEM120A, TMEM120B, TMEM126A, TMEM126B, TMEM127, TMEM129, TMEM131L, TMEM134, TMEM135, TMEM141, TMEM143,
TMEM144, TMEM147, TMEM14A, TMEM14B, TMEM14C, TMEM150A, TMEM158, TMEM160, TMEM161A, TMEM165, TMEM167A, TMEM170A, TMEM170B, TMEM175, TMEM176A, TMEM177, TMEM18, TMEM182, TMEM183A, TMEM186, TMEM187, TMEM191B, TMEM191C, TMEM192, TMEM198,
TMEM201, TMEM205, TMEM208, TMEM209, TMEM214, TMEM217, TMEM218, TMEM219, TMEM222, TMEM247, TMEM250, TMEM256, TMEM256-PLSCR3, TMEM259, TMEM263, TMEM37, TMEM38A, TMEM38B, TMEM39A, TMEM41B, TMEM43, TMEM44, TMEM50B, TMEM52, TMEM59,
TMEM60, TMEM62, TMEM63B, TMEM64, TMEM65, TMEM67, TMEM68, TMEM69, TMEM70, TMEM72, TMEM80, TMEM87A, TMEM87B, TMEM9, TMEM91, TMEM94, TMEM97, TMEM9B, TMPPE, TMSB10, TMTC3, TMTC4, TMUB1, TMUB2, TNFAIP1,
TNFAIP3, TNFAIP8, TNFRSF12A, TNFRSF19, TNFSF9, TNIP1, TNK2, TNKS, TNNI3K, TNNT1, TNPO3, TNRC6C, TOB1, TOB2, TOE1, TOLLIP, TOMM20, TOMM34, TOMM40, TOMM5, TOMM6, TONSL, TOP1, TOP2B, TOP6BL,
TOR1A, TOR1AIP2, TOR4A, TOX4, TP53, TP53BP1, TP53BP2, TP53I13, TP53I3, TP53INP1, TP53RK, TPCN1, TPCN2, TPD52L2, TPGS2, TPK1, TPM1, TPM3, TPMT, TPP1, TPP2, TPPP, TPPP3, TPR, TPRA1,
TPRG1L, TPRKB, TPRN, TPST2, TPT1, TRA2A, TRA2B, TRABD, TRABD2B, TRADD, TRAF2, TRAF7, TRAFD1, TRAK2, TRAM2, TRAP1, TRAPPC1, TRAPPC10, TRAPPC14, TRAPPC2, TRAPPC2B, TRAPPC2L, TRAPPC3, TRAPPC6A, TRAPPC8,
TRAPPC9, TRDMT1, TREX1, TREX2, TRGV8, TRIB1, TRIM24, TRIM27, TRIM32, TRIM33, TRIM35, TRIM36, TRIM37, TRIM4, TRIM41, TRIM45, TRIM52, TRIM59, TRIM6, TRIM6-TRIM34, TRIM62, TRIM68, TRIOBP, TRIP4, TRIQK,
TRIR, TRMO, TRMT1, TRMT10A, TRMT11, TRMT112, TRMT1L, TRMT2A, TRMT6, TRMT61B, TRNAU1AP, TRNT1, TROAP, TRPC1, TRPM4, TRPM7, TSC2, TSC22D4, TSEN2, TSEN34, TSGA10, TSKU, TSLIG1, TSLIG3C, TSN,
TSNARE1, TSNAX, TSNAX-DISC1, TSNAXIP1, TSPAN13, TSPAN14, TSPAN17, TSPAN3, TSPAN7, TSPYL2, TSR1, TSSC4, TSSK3, TSTD2, TSTD3P, TTBK2, TTC12, TTC13, TTC16, TTC19, TTC21B, TTC23, TTC27, TTC3, TTC33,
TTC38, TTC7A, TTK, TTL, TTLL12, TTLL6, TTLL9, TTYH2, TTYH3, TUBA1B, TUBA1C, TUBB, TUBB2A, TUBB3, TUBB4B, TUBD1, TUBE1, TUBG1, TUBGCP2, TUBGCP5, TUFM, TUFT1, TUSC2, TUT4, TUT7,
TVP23B, TWF1, TWF2, TWSG1, TXLNA, TXLNG, TXN, TXNDC11, TXNDC12, TXNDC16, TXNDC5, TXNDC9, TXNIP, TXNL1, TXNL4A, TXNL4B, TXNRD1, TYK2, TYW1, TYW1B, U2AF1L4, U2AF2, U2SURP, UAP1, UBA52,
UBA6, UBAC1, UBAC2, UBALD1, UBALD2, UBAP1, UBAP2L, UBE2D2, UBE2D3, UBE2E3, UBE2G1, UBE2H, UBE2I, UBE2J2, UBE2K, UBE2L3, UBE2M, UBE2N, UBE2O, UBE2Q1, UBE2S, UBE2T, UBE2W, UBE2Z, UBE3A,
UBE3C, UBE3D, UBE4B, UBFD1, UBL7, UBN1, UBN2, UBP1, UBQLN4, UBR3, UBR4, UBR5, UBR7, UBTD1, UBTF, UBXN11, UBXN2A, UBXN4, UBXN6, UBXN7, UCHL5, UCK2, UCKL1, UCP2, UFD1,
UFSP1, UGCG, UGDH, UGGT1, UGGT2, UGP2, UHRF1, UHRF2, UIMC1, ULK1, ULK3, ULK4, UMAD1, UNC119, UNC13B, UNC13D, UNC45A, UNC50, UNC79, UNC93B1, UNG, UNKL, UPF3A, UPF3B, UPK3BL1,
UPP2, UQCC2, UQCC5, UQCC6, UQCR11, UQCRC1, UQCRH, UQCRQ, URB2, URI1, URM1, UROD, USF2, USO1, USP10, USP11, USP14, USP15, USP2, USP20, USP22, USP25, USP28, USP3, USP31,
USP32, USP33, USP34, USP35, USP36, USP37, USP39, USP4, USP42, USP45, USP48, USP49, USP53, USP54, USP6NL, USP8, USP9X, USPL1, UTP11, UTP15, UTP18, UTP6, UVSSA, UXS1, VAC14,
VAMP7, VAMP8, VAPA, VAPB, VARS1, VARS2, VASP, VCL, VCP, VCPIP1, VDAC2, VDAC3, VEGFA, VEZT, VGF, VHL, VIRMA, VKORC1, VKORC1L1, VMA12, VMA21, VMA22, VMAC, VMP1, VOPP1,
VPS13A, VPS13C, VPS13D, VPS18, VPS26A, VPS26C, VPS28, VPS29, VPS35, VPS35L, VPS37D, VPS4A, VPS4B, VPS51, VPS53, VPS9D1, VRK1, VRK2, VRK3, VRTN, VSIG10, VSIG10L, VSIR, VSTM2B, VTA1,
VTN, VWA1, VWA7, VWDE, WAPL, WARS1, WARS2, WAS, WASF3, WASHC2C, WASHC4, WASHC5, WASL, WBP1, WBP2, WDCP, WDFY2, WDHD1, WDPCP, WDR1, WDR12, WDR18, WDR19, WDR20, WDR25,
WDR27, WDR3, WDR33, WDR37, WDR38, WDR4, WDR41, WDR44, WDR45, WDR45B, WDR47, WDR53, WDR55, WDR59, WDR6, WDR70, WDR76, WDR81, WDR82, WDR87, WDR89, WDR90, WDR91, WDR97, WDSUB1,
WEE1, WFS1, WHR1, WHRN, WIPI1, WIPI2, WNK4, WNT9A, WRAP53, WRN, WRNIP1, WTAP, WTIP, WWOX, WWP1, XBP1, XIAP, XKR9, XPA, XPC, XPNPEP1, XPO1, XPO5, XPO6, XPO7,
XPOT, XPR1, XRCC1, XRCC2, XRCC3, XRCC4, XRCC6, XRN1, XRRA1, XTBD1, XXYLT1, XYLB, XYLT2, YAF2, YARS1, YBX1, YDJC, YES1, YIF1A, YIF1B, YIPF1, YIPF5, YJEFN3, YJU2, YJU2B,
YKT6, YME1L1, YOD1, YPEL1, YPEL2, YPEL3, YPEL4, YPEL5, YRDC, YTHDC2, YTHDF1, YTHDF2, YTHDF3, YWHAB, YWHAE, YWHAG, YWHAH, YWHAQ, YY1, ZBED11, ZBED4, ZBED6, ZBED8L, ZBTB12, ZBTB14,
ZBTB17, ZBTB18, ZBTB21, ZBTB24, ZBTB26, ZBTB3, ZBTB33, ZBTB35, ZBTB38, ZBTB4, ZBTB40, ZBTB41, ZBTB42, ZBTB43, ZBTB46, ZBTB47, ZBTB48, ZBTB7A, ZBTB7B, ZBTB7C, ZBTB9, ZC2HC1C, ZC3H10, ZC3H11A, ZC3H12A,
ZC3H15, ZC3H18, ZC3H3, ZC3H4, ZC3H6, ZC3H7A, ZC3H8, ZCCHC17, ZCCHC2, ZCCHC24, ZCCHC4, ZCCHC7, ZCCHC8, ZCRB1, ZCWPW1, ZCWPW2, ZDHHC12, ZDHHC13, ZDHHC14, ZDHHC17, ZDHHC18, ZDHHC20, ZDHHC24, ZDHHC4, ZDHHC5,
ZDHHC8, ZDHHC9, ZFAND1, ZFAND2A, ZFAND2B, ZFAND5, ZFAND6, ZFAT, ZFP1, ZFP14, ZFP36, ZFP36L2, ZFP37, ZFP41, ZFP62, ZFP69B, ZFP90, ZFPM1, ZFR, ZFTRAF1, ZFYVE1, ZFYVE16, ZFYVE19, ZFYVE21, ZFYVE9,
ZGPAT, ZHX1, ZHX1-C8orf76, ZHX3, ZKSCAN2, ZKSCAN5, ZKSCAN8, ZMIZ2, ZMPSTE24, ZMYM2, ZMYM5, ZMYND19, ZNF10, ZNF101, ZNF106, ZNF107, ZNF117, ZNF134, ZNF136, ZNF138, ZNF143, ZNF146, ZNF160, ZNF169, ZNF174,
ZNF18, ZNF180, ZNF184, ZNF185, ZNF195, ZNF197, ZNF2, ZNF200, ZNF202, ZNF207, ZNF211, ZNF212, ZNF213, ZNF217, ZNF23, ZNF248, ZNF25, ZNF250, ZNF251, ZNF254, ZNF263, ZNF273, ZNF275, ZNF277, ZNF28,
ZNF280B, ZNF280C, ZNF280D, ZNF281, ZNF282, ZNF283, ZNF286A, ZNF296, ZNF3, ZNF30, ZNF304, ZNF318, ZNF320, ZNF321P, ZNF322, ZNF324, ZNF324B, ZNF326, ZNF333, ZNF335, ZNF337, ZNF34, ZNF346, ZNF354A, ZNF354B,
ZNF367, ZNF385A, ZNF397, ZNF398, ZNF41, ZNF410, ZNF414, ZNF425, ZNF430, ZNF431, ZNF432, ZNF436, ZNF438, ZNF440, ZNF441, ZNF446, ZNF449, ZNF451, ZNF460, ZNF473, ZNF48, ZNF484, ZNF488, ZNF496, ZNF497,
ZNF500, ZNF511, ZNF511-PRAP1, ZNF512, ZNF512B, ZNF513, ZNF514, ZNF517, ZNF518A, ZNF518B, ZNF524, ZNF526, ZNF529, ZNF543, ZNF544, ZNF554, ZNF555, ZNF557, ZNF558, ZNF562, ZNF565, ZNF57, ZNF574, ZNF575, ZNF576,
ZNF584, ZNF589, ZNF593, ZNF594, ZNF598, ZNF600, ZNF611, ZNF616, ZNF621, ZNF627, ZNF628, ZNF639, ZNF641, ZNF652, ZNF653, ZNF655, ZNF664, ZNF669, ZNF670, ZNF670-ZNF695, ZNF672, ZNF684, ZNF687, ZNF688, ZNF691,
ZNF692, ZNF695, ZNF696, ZNF697, ZNF7, ZNF701, ZNF706, ZNF714, ZNF721, ZNF740, ZNF746, ZNF75D, ZNF76, ZNF761, ZNF764, ZNF768, ZNF77, ZNF770, ZNF774, ZNF775, ZNF780A, ZNF784, ZNF786, ZNF787, ZNF789,
ZNF8, ZNF800, ZNF805, ZNF813, ZNF816, ZNF821, ZNF823, ZNF83, ZNF843, ZNF846, ZNF862, ZNF865, ZNF888, ZNF891, ZNF92, ZNF93, ZNFX1, ZNHIT1, ZNRD2, ZNRF1, ZNRF3, ZP3, ZSCAN10, ZSCAN2, ZSCAN20,
ZSCAN21, ZSCAN22, ZSCAN26, ZSCAN32, ZSWIM4, ZSWIM7, ZWINT, ZXDC, ZYG11A, ZYG11B, ZYX, ZZEF1, ZZZ3
